GO term: auditory receptor cell development
Species: Danio rerio
Database: Gene Ontology annotations
Description: The process whose specific outcome is the progression of an auditory receptor cell over time, from its formation to the mature structure. Cell development does not include the steps involved in committing a cell to a specific fate.
Identifier: GO:0060117
Synonyms: auditory hair cell development
Parent terms: is a inner ear receptor cell development; part of inner ear auditory receptor cell differentiation
Child terms with annotated genes: auditory receptor cell morphogenesis (8)
Aspect: biological process
Evidence codes: IMP mutant phenotype

Genes annotated directly (7):
- slc26a2 (solute carrier family 26 member 2): acts upstream of or within, IMP PMID:26375458
- myo6a (myosin VIa): acts upstream of or within, IMP PMID:35328790
- tmem132e (transmembrane protein 132E): acts upstream of or within, IMP PMID:25331638
- jag1b (jagged canonical Notch ligand 1b): acts upstream of or within, IMP PMID:17574823
- wars1 (tryptophanyl-tRNA synthetase 1): acts upstream of or within, IMP PMID:35815345
- dctn2 (dynactin subunit 2): acts upstream of or within, IMP PMID:19666822
- lmx1bb (LIM homeobox transcription factor 1, beta b): acts upstream of or within, IMP PMID:17574823

Further genes annotated to more specific terms (8):
- ush1ga (Usher syndrome 1Ga (autosomal recessive))
- grxcr1a (glutaredoxin and cysteine rich domain containing 1 a)
- pacsin1b (protein kinase C and casein kinase substrate in neurons 1b)
- cdh2 (cadherin 2, type 1, N-cadherin (neuronal))
- foxj1b (forkhead box J1b)
- clrn2 (clarin 2)
- ush1c (Usher syndrome 1C)
- pdzd7b (PDZ domain containing 7b)
